autosomal recessive intellectual developmental disorder 45
Rattus norvegicus, Rat Genome Database disease ontology annotations

An autosomal recessive intellectual developmental disorder that has material basis in homozygous mutation in the FBXO31 gene on chromosome 16q24.

Identifier: DOID:0081209
Synonyms: FBXO31-RELATED CONDITION; INTELLECTUAL DISABILITY, AUTOSOMAL RECESSIVE 45; mental retardation, autosomal recessive 45; MRT45
Parent terms: is a autosomal recessive intellectual developmental disorder
Evidence codes: ISO sequence orthology

Genes annotated directly (1):
- Fbxo31 (F-box protein 31): ISO from OMIM; ISO from ClinVar PMID:24623382
